Organism: Bos taurus
Source: Gene Ontology annotations
Aspect: biological process
Evidence codes: IBA biological aspect of ancestor; IDA direct assay; IEA electronic annotation; ISS sequence or structural similarity

Genes annotated directly (7):
- P4HB (prolyl 4-hydroxylase subunit beta): involved in, IBA; IEA
- PPP1R15A (protein phosphatase 1 regulatory subunit 15A): involved in, IBA; IEA
- THBS4 (thrombospondin 4): involved in, ISS; IBA
- RNF183 (ring finger protein 183): involved in, ISS; IBA
- UFM1 (ubiquitin fold modifier 1): involved in, ISS; IBA; IEA
- UFC1 (ubiquitin-fold modifier conjugating enzyme 1): involved in, ISS; IBA
- UFL1 (UFM1 specific ligase 1): involved in, IDA PMID:30881595; IDA PMID:31721015; IEA; IBA

Genes annotated directly: involved in, IEA (32):
ATF6, ATF6B, BBC3, BCL2L11, CDK5RAP3, CREB3L2, CXCL8, DNAJC3, EIF2AK3, EIF2B5, ERN1, ERN2, GSK3B, JUN, MARCKS, MBTPS2, NFE2L2, NIBAN1, NOD1, NRBF2, PRKN, PTPN1, RASGRF1, RASGRF2, SCAMP5,
SEC16A, TMEM259, TMTC3, TMX1, UBQLN1, USP19, WFS1

Genes annotated directly: involved in, IBA (8):
- A0A3Q1MFG6
- A0A3Q1MRD2
- ERP27
- PDIA3 (protein disulfide isomerase family A member 3)
- PDIA4 (protein disulfide isomerase family A member 4)
- PDIA6 (protein disulfide isomerase family A member 6)
- PPP1R15B (protein phosphatase 1 regulatory subunit 15B)
- TMEM258 (transmembrane protein 258)

Genes annotated directly: involved in, IEA; ISS (4):
OS9, CEBPB, PIK3R2, DDRGK1

Genes annotated directly: involved in, ISS (7):
- ATF4 (activating transcription factor 4)
- CFTR (CF transmembrane conductance regulator)
- DDIT3 (DNA damage inducible transcript 3)
- ERO1A
- PIK3R1 (phosphoinositide-3-kinase regulatory subunit 1)
- THBS1 (thrombospondin 1)
- UBA5 (ubiquitin like modifier activating enzyme 5)

Genes annotated directly: involved in, ISS; IEA (4):
ALOX15 EIF2S1 QRICH1 TRIB3

Shown not to apply (1):
- CREB3 (cAMP responsive element binding protein 3)

Further genes annotated to more specific terms (101):
- A0AAA9S9T4
- A0AAA9SI25
- A0AAA9TIB6
- A0AAF6Z7L1
- AATF (apoptosis antagonizing transcription factor)
- AFG2B (AFG2 AAA ATPase homolog B)
- AMFR (autocrine motility factor receptor)
- ANKZF1 (ankyrin repeat and zinc finger peptidyl tRNA hydrolase 1)
- ASB11 (ankyrin repeat and SOCS box containing 11)
- AUP1 (AUP1 lipid droplet regulating VLDL assembly factor)
- BAG6 (BAG cochaperone 6)
- BAK1 (BCL2 antagonist/killer 1)
- BCAP29 (B cell receptor associated protein 29)
- BHLHA15 (basic helix-loop-helix family member a15)
- BRSK2 (BR serine/threonine kinase 2)
- CALR (calreticulin)
- CALR3 (calreticulin 3)
- CCDC47 (coiled-coil domain containing 47)
- CLGN (calmegin)
- CREB3 (cAMP responsive element binding protein 3)
- DAB2IP (DAB2 interacting protein)
- DERL1 (derlin 1)
- DERL2 (derlin 2)
- DERL3 (derlin 3)
- DNAJB12 (DnaJ heat shock protein family (Hsp40) member B12)
- DNAJB9 (DnaJ heat shock protein family (Hsp40) member B9)
- DNAJC10 (DnaJ heat shock protein family (Hsp40) member C10)
- EDEM1 (ER degradation enhancing alpha-mannosidase like protein 1)
- EDEM2 (ER degradation enhancing alpha-mannosidase like protein 2)
- EDEM3 (ER degradation enhancing alpha-mannosidase like protein 3)
- EIF4G1 (eukaryotic translation initiation factor 4 gamma 1)
- ERLEC1
- ERLIN1 (ER lipid raft associated 1)
- ERLIN2 (ER lipid raft associated 2)
- ERO1B
- F1MKA7
- FAF2 (Fas associated factor family member 2)
- FBXO2 (F-box protein 2)
- FBXO6 (F-box protein 6)
- FOXRED2 (FAD dependent oxidoreductase domain containing 2)
- HERPUD2 (HERPUD family member 2)
- HM13 (histocompatibility minor 13)
- HSP90B1 (heat shock protein 90 beta family member 1)
- HSPA5 (heat shock protein family A (Hsp70) member 5)
- ITPR1 (inositol 1,4,5-trisphosphate receptor type 1)
- JKAMP (JNK1/MAPK8 associated membrane protein)
- LOC100336900 (mannosidase, alpha, class 1B, member 1)
- LOC508086 (F-box only protein 27)
- LOC786995 (F-box only protein 27-like)
- MAN1A1 (mannosidase alpha class 1A member 1)
- MAN1B1 (mannosidase alpha class 1B member 1)
- MAN1C1 (mannosidase alpha class 1C member 1)
- MAP3K5 (mitogen-activated protein kinase kinase kinase 5)
- MARCHF6 (membrane associated ring-CH-type finger 6)
- NCCRP1 (NCCRP1, F-box associated domain containing)
- NPLOC4 (NPL4 homolog, ubiquitin recognition factor)
- PARP16 (poly(ADP-ribose) polymerase family member 16)
- PARP8 (poly(ADP-ribose) polymerase family member 8)
- PSMC6 (proteasome 26S subunit, ATPase 6)
- RCN3 (reticulocalbin 3)
- RNF103 (ring finger protein 103)
- RNF139 (ring finger protein 139)
- RNF145 (ring finger protein 145)
- RNF175 (ring finger protein 175)
- RNF186 (ring finger protein 186)
- RNF5 (ring finger protein 5)
- RNF7 (ring finger protein 7)
- RPAP2 (RNA polymerase II associated protein 2)
- SEL1L (SEL1L adaptor subunit of ERAD E3 ubiquitin ligase)
- SEL1L2 (SEL1L2 adaptor subunit of ERAD E3 ubiquitin ligase)
- SELENOK (selenoprotein K)
- SELENOS (selenoprotein S)
- SERP1
- SERP2
- SESN2 (sestrin 2)
- SGTA (small glutamine rich tetratricopeptide repeat co-chaperone alpha)
- SIRT1 (sirtuin 1)
- SYVN1 (synoviolin 1)
- TMCO1 (transmembrane and coiled-coil domains 1)
- TMEM129 (transmembrane protein 129, E3 ubiquitin ligase)
- TMEM238L (transmembrane protein 238 like)
- TMUB1 (transmembrane and ubiquitin like domain containing 1)
- TMUB2 (transmembrane and ubiquitin like domain containing 2)
- TOR1A (torsin family 1 member A)
- TRIM13 (tripartite motif containing 13)
- TSLIG1 (tRNA splicing ligase complex subunit 1)
- UBE2G2 (ubiquitin conjugating enzyme E2 G2)
- UBE2J1 (ubiquitin conjugating enzyme E2 J1)
- UBE2J2 (ubiquitin conjugating enzyme E2 J2)
- UBE4A (ubiquitination factor E4A)
- UBE4B (ubiquitination factor E4B)
- UBQLN2 (ubiquilin 2)
- UBXN10 (UBX domain protein 10)
- UBXN4 (UBX domain protein 4)
- UBXN6 (UBX domain protein 6)
- UBXN8 (UBX domain protein 8)
- UFD1 (ubiquitin recognition factor in ER associated degradation 1)
- VAPB (VAMP associated protein B and C)
- VCP (valosin containing protein)
- XBP1 (X-box binding protein 1)
- YOD1 (YOD1 deubiquitinase)

GO term: response to endoplasmic reticulum stress
Any process that results in a change in state or activity of a cell (in terms of movement, secretion, enzyme production, gene expression, etc.) as a result of a stress acting at the endoplasmic reticulum. ER stress usually results from the accumulation of unfolded or misfolded proteins in the ER lumen.
Identifier: GO:0034976
Synonyms: cellular response to endoplasmic reticulum stress; ER stress response; response to ER stress
Parent terms: is a cellular response to stress
Child terms with annotated genes: ER overload response (4); endoplasmic reticulum unfolded protein response (41); regulation of translation in response to endoplasmic reticulum stress (5); ERAD pathway (77); endoplasmic reticulum stress-induced pre-emptive quality control (2); intrinsic apoptotic signaling pathway in response to endoplasmic reticulum stress (19)
